# positive regulation of membrane potential

Organism: Homo sapiens
Source: Gene Ontology annotations
Aspect: biological process
Evidence codes: IDA direct assay; IEA electronic annotation; ISS sequence or structural similarity

Any process that activates or increases the frequency, rate or extent of establishment or extent of a membrane potential, the electric potential existing across any membrane arising from charges in the membrane itself and from the charges present in the media on either side of the membrane.

Genes annotated directly (2):
- ANK3 (ankyrin 3): involved in, ISS (occurs in cardiac muscle cell) PMID:18180363
- GLRX (glutaredoxin): involved in, IDA PMID:19542013

Genes annotated directly: involved in, IEA (4):
GRIA1 SLC34A1 UCN3 VPS54

Further genes annotated to more specific terms (6):
MFN1, NDUFC2, HNF1A, VCP, BAD, PRKN

Identifier: GO:0045838
Synonyms: elevation of membrane potential; up regulation of membrane potential; up-regulation of membrane potential; upregulation of membrane potential
Parent terms: is a regulation of membrane potential
Child terms with annotated genes: positive regulation of mitochondrial membrane potential (6)
